Structure: superficial cell layer of ventral pelvic urethra of male
Species: Mus musculus
Database: Alliance of Genome Resources curated wild-type expression
Identifier: EMAPA:32284
Parent terms: part of epithelium of ventral pelvic urethra of male; part of superficial cell layer of pelvic urethra of male
Aspect: anatomical structure

Genes expressed here (24):
- Amhr2 (anti-Mullerian hormone type 2 receptor): (TS25, RNA in situ) PMID:21905163; (TS25, RNA in situ)
- Bmp2 (bone morphogenetic protein 2): (TS25, RNA in situ); (TS25, RNA in situ) PMID:21905163
- Cd24a (CD24a antigen): (TS28, RNA in situ)
- Cdh1 (cadherin 1): (TS28, RNA in situ); (TS25, RNA in situ); 1 more
- Dnmt1 (DNA methyltransferase 1): (TS23, RNA in situ)
- Dnmt3b (DNA methyltransferase 3B): (TS24, RNA in situ); (TS23, RNA in situ)
- Esrrg (estrogen-related receptor gamma): (TS25, RNA in situ)
- Fzd7 (frizzled class receptor 7): (TS25, RNA in situ)
- Kdm1a (lysine (K)-specific demethylase 1A): (TS24, RNA in situ); (TS26, RNA in situ); 2 more
- Krt20 (keratin 20): (TS25, RNA in situ) PMID:21905163; (TS25, RNA in situ)
- Krt7 (keratin 7): (TS25, RNA in situ); (TS25, RNA in situ) PMID:21905163
- Lrp5 (low density lipoprotein receptor-related protein 5): (TS25, RNA in situ) PMID:21905163; (TS25, RNA in situ)
- Lrp6 (low density lipoprotein receptor-related protein 6): (TS25, RNA in situ) PMID:21905163
- Mbd2 (methyl-CpG binding domain protein 2): (TS24, RNA in situ); (TS26, RNA in situ); 2 more
- Sema3c (sema domain, immunoglobulin domain (Ig), short basic domain, secreted, (semaphorin) 3C): (TS25, RNA in situ) PMID:21905163
- Snai3 (snail family zinc finger 3): (TS25, RNA in situ); (TS25, RNA in situ) PMID:21905163
- Sprr1a (small proline-rich protein 1A): (TS25, RNA in situ) PMID:21905163; (TS25, RNA in situ); 1 more
- Tmprss2 (transmembrane protease, serine 2): (TS25, RNA in situ) PMID:21905163; (TS25, RNA in situ)
- Upk1b (uroplakin 1B): (TS25, RNA in situ); (TS25, RNA in situ) PMID:21905163
- Upk3a (uroplakin 3A): (TS25, RNA in situ); (TS25, RNA in situ) PMID:21905163
- Wnt2 (WNT family member 2): (TS28, RNA in situ)
- Wnt2b (wingless-type MMTV integration siteWNT): (TS25, RNA in situ)
- Wnt4 (WNT family member 4): (TS25, RNA in situ); (TS28, RNA in situ)
- Wnt7b (WNT family member 7B): (TS28, RNA in situ); (TS25, RNA in situ)
